# SIX2 (SIX homeobox 2) (part 2 of 2)

Organism: Homo sapiens
Source: UniBind robust binding sites
Method: ChIP-seq peaks with a well-placed motif match, within 1000 bases of a transcription start site; from most of the collection's experiments

Genes with a site, most supported first, continued:
ATP5MGP3, LINC02473, ENSG00000251638, ARAP2, ARAP2-AS1, DTHD1, PTTG2, SMIM14, SMIM14-DT, UBE2K, CHRNA9, RBM47, UCHL1, UCHL1-DT, CORIN-AS1, FRYL, SGCB, REST, ENSG00000248660, LINC02232, GC, RASSF6, PARM1-AS1, AC034139.1, ENSG00000233860,
RPL7P17, CCNG2, LOC100421141, HMGB1P44, FRAS1, ENSG00000248408, COPS4, ARHGAP24, MIR4452, FAM13A, STPG2-AS1, ENSG00000248676, MIR8066, PPP3CA, PPP3CA-DT, ENSG00000251309, TACR3, CXXC4-AS1, AC096577.1, AC004053.1, TET2, ARHGEF38, ENSG00000250522, ENSG00000248778, LEF1,
LEF1-AS1, ENSG00000288913, ZNF969P, ALPK1, RPF2P2, NDST3, FABP2, AC097173.2, TUBB4BP5, EXOSC9, ENSG00000250322, SPRY1, LINC01091, JADE1, PABPC4L, EEF1A1P35, ENSG00000248397, ENSG00000145391, MGST2, ENSG00000286320, SCOC, ENSG00000196951, NOAZFP, LINC02432, GAB1,
HHIP, HHIP-AS1, SMAD1, C4orf51, LINC01095, TMEM184C, ARHGAP10, FHIP1A, FHIP1A-DT, AC080078.1, FBXW7, TRIM2, ENSG00000288637, TMEM131L, AC096736.1, ENSG00000280284, PDGFC, LINC02433, DDX60, CBR4, ENSG00000251445, ENSG00000251171, CLCN3, AC107222.2, LINC02363,
IRF2, LRP2BP, ANKRD37, PDLIM3, TLR3, FAT1, LOC105377603, AC105924.1, ENSG00000248949, AC025773.1, AC106799.1, LINC01018, LINC02123, ENSG00000280338, AC091912.3, AC012640.1, MARCHF6, MARCHF6-DT, ENSG00000250247, LOC124900197, RETREG1-AS1, RNA5SP179, LINC02217, AC010387.1, CDH10,
AC022447.2, AMACR, ENSG00000289791, ENSG00000271874, DNAJC21, UGT3A1, SLC1A3, RNU6-484P, GDNF, ENSG00000248587, AC034226.1, EGFLAM, EGFLAM-AS1, RICTOR, ENSG00000289196, FYB1, RPL37, GHR, FGF10, FGF10-AS1, ISL1, ISL1-DT, ARL15, ENSG00000288957, LOC124900976,
GPX8, ENSG00000251368, DDX4, ANKRD55-AS1, GPBP1, SREK1IP1, CWC27, MAST4, TILRLS, PIK3R1, CENPH, ENSG00000280187, ENSG00000285804, FCHO2, LINC01332, ENSG00000289535, F2RL1, ENSG00000289924, ARSB, LOC124901013, TENT2, FAM151B, FAM151B-DT, ATG10, AC026782.2,
LUCAT1, ENSG00000250049, NR2F1, ENSG00000278905, RHOBTB3, CAST, AC008906.1, RGMB, RGMB-AS1, ST8SIA4, ENSG00000289912, LINC00492, AC010406.1, LINC01950, PSMC1P5, FBXL17, ENSG00000286503, PJA2, STARD4, STARD4-AS1, NREP, ENSG00000251187, ENSG00000246316, TRIM36, COMMD10,
ENSG00000271918, SEMA6A, SEMA6A-AS2, ENSG00000249582, TNFAIP8, SRFBP1, LOX, ZNF474, ENSG00000247311, AC016556.1, ENSG00000249112, ZNF608, GRAMD2B, LMNB1, LMNB1-DT, MEGF10, MEGF10-DT, CTXN3, ENSG00000279370, TCF7, AC005355.1, RNU6-1311P, REEP2, SLC23A1, PSD2-AS1,
CYSTM1, PCDHGC3, DIAPH1, RNU7-156P, LOC105378209, RN7SL87P, SH3RF2, GRXCR2, GPR151, ENSG00000250407, FBXO38, ENSG00000247199, MIR378A, NDST1, ANXA6, SPARC, AC026688.2, LARP1, FAXDC2, CNOT8, SGCD, FNDC9, LINC01845, ENSG00000248626, TTC1,
MIR3142HG, MIR3142, HMMR, NUDCD2, MAT2B, LOC102546299, ENSG00000253660, ENSG00000254192, ENSG00000248222, ENSG00000279752, SLIT3, ENSG00000253269, UBTD2, LINC01944, STC2, LINC01951, NSD1, ENSG00000279821, PDLIM7, MSANTD5, AC136628.4, MGAT4B, RNF130, MGAT1, MYLK4,
SERPINB1, MIR4645, SLC22A23, TGILR, ENSG00000279368, SSR1, BLOC1S5, BLOC1S5-TXNDC5, LOC105374910, GCNT2, TMEM14B, TMEM14B-DT, ENSG00000272162, ELOVL2, NEDD9, PHACTR1, SIRT5, ENSG00000234261, JARID2, JARID2-AS1, ENSG00000217585, ATXN1, ENSG00000229931, ENSG00000289863, STMND1,
ENSG00000288812, AL022726.1, ENSG00000287483, CDKAL1, ENSG00000289368, RIPOR2, AL133268.3, AL133268.4, H2AC4, H3C2, H4C4, H3C6, LOC100131289, BLTP3A, TAF11, DEF6, CLPSL2, KCTD20, PXT1, ENSG00000287891, RN7SL273P, LOC124901525, BTBD9-AS1, DAAM2, MOCS1,
TUBBP9, ENSG00000289216, BICRAL, MAD2L1BP, GTPBP2, TMEM63B, MRPL14, MIR4642, ENSG00000237530, ANKRD66, ADGRF1, LOC100421158, ENSG00000146147, BMP5, DST, ENSG00000231441, RAB23, COL9A1, OGFRL1, MIR30A, LOC105377858, RNU6-1338P, ENSG00000217488, LOC105377862, IRAK1BP1,
TPBG, ENSG00000286875, SNAP91, ENSG00000230852, SYNCRIP, ENSG00000271793, AKIRIN2, MAP3K7, RN7SL509P, KLHL32, ENSG00000287397, LINC02532, ENSG00000276620, FOXO3, RPL7P28, LOC100420531, REV3L, TRAF3IP2-AS1, TRAF3IP2, ENSG00000226440, Z99289.3, FCF1P10, LINC02541, NT5DC1, LOC124901385,
DSE, FAM184A, PKIB, SMPDL3A, TRDN-AS1, TRDN, TPD52L1, NCOA7, KIAA0408, LAMA2, L3MBTL3, LOC100421775, TAAR2, ENSG00000234567, MYB, AL360178.2, ARFGEF3, NHSL1, LOC102723690, ENSG00000272446, TXLNB, LINC01625, LINC02941, ENSG00000286452, LTV1,
RAB32, AL359382.2, UST, PPP1R14C, PLEKHG1, SYNE1, RGS17, OPRM1, IPCEF1, CNKSR3, AL357075.3, LOC101928868, ENSG00000288520, MIR1273C, AL355297.2, MIR3692, SRP72P2, TULP4, TMEM181, LINC02901, ENSG00000220913, AGPAT4, AL133538.1, RPS6KA2, ENSG00000225879,
PDGFA-DT, GPR146, GPER1, AC104129.1, MIR4655, SDK1, SDK1-AS1, TNRC18, AC092171.2, LINC03016, COL28A1, RPA3, UMAD1, ENSG00000283549, ENSG00000233108, AC011891.2, ETV1, DGKB, MEOX2, SP4, ENSG00000290069, KLHL7, OSBPL3, AC091705.1, ENSG00000239622,
LOC100506236, ENSG00000290106, KIAA0087, ENSG00000280255, ENSG00000253552, HOXA4, HOXA6, HOXA-AS3, AC004080.4, HOXA10, HOXA11, HOXA11-AS, ENSG00000273961, ENSG00000276496, ENSG00000278334, ENSG00000278020, CREB5, AC005013.1, TRIL, ENSG00000227014, ENSG00000196295, ENSG00000281039, SNX2P2, ELMO1, GPR141,
ENSG00000290149, KRT8P20, POU6F2-AS1, GLI3, ENSG00000290065, AC004870.2, TNS3, LOC124900240, ENSG00000234304, ZNF736, ZNF680, ZNF107, ENSG00000289108, ENSG00000282381, MIR3914-1, MIR3914-2, VPS37D, CLDN4, AC211433.2, SSC4D, ENSG00000251276, GNAI1, CD36, SEMA3C, ENSG00000233491,
ELAPOR2, BET1, LOC107986822, PDK4, ENSG00000231170, SLC25A13, PTCD1, CPSF4, ENSG00000273407, PLOD3, ZNHIT1, LRRC17, DNAJC2, PSMC2, ORC5, ENSG00000225329, ENSG00000225935, PNPLA8, PPP1R3A, ENSG00000004866, MIR6132, CTTNBP2, ING3, METTL2B, ENSG00000275106,
ENSG00000242162, MIR96, MIR183, CPA1, MEST, ENSG00000277269, ENSG00000278055, MKLN1, LINC-PINT, AC008154.2, SLC35B4, AKR1B10, AKR1B15, PTN, AC078842.1, CREB3L2, SVOPL, TBXAS1, RAB19, CNTNAP2, LOC124901766, ZNF786, REPIN1, ASIC3, AGAP3,
GBX1, PRKAG2, ENSG00000290095, LINC01003, ENSG00000285524, PAXIP1-DT, LOC101927914, AC026991.1, AF287957.1, RP1L1, ENSG00000269954, NEIL2, CTSB, LOC102725080, FGL1, PCM1, ASAH1, ENSG00000245281, NAT1, PSD3, SH2D4A, RNA5SP257, ENSG00000253178, XPO7, LOXL2,
STC1, TRIM35, PTK2B, PBK, LOC100130612, PNOC, TTI2, SNORD13, RNF122, LNCMB2, ENSG00000254111, AC124067.4, ENSG00000248585, ENSG00000239218, AC069120.1, TCIM, ENSG00000289853, AC048387.1, ANK1, ENSG00000253135, ENSG00000253688, SNAI2, ENSG00000288761, PXDNL, ALKAL1,
LINC01602, ENSG00000251396, ASPH, NKAIN3, LOC105375875, ENSG00000253894, ARMC1, SGK3, CPA6, SULF1, EYA1, MSC-AS1, AC111149.2, AC111149.1, ZC2HC1A, ENSG00000286675, LINC01607, LOC124902076, LOC124901966, CA3, SLC7A13, MMP16, ENSG00000253553, RUNX1T1, FSBP,
SDC2, YWHAZ, ENSG00000202360, ZNF706, AP001330.1, AZIN1, ENSG00000289653, CTHRC1, RIMS2, DCSTAMP, OXR1, TRPS1, ENSG00000225885, DSCC1, DEPTOR, ENSG00000245330, HAS2, ZHX2, ENSG00000272384, AC104316.2, LOC124902013, DERL1, MRS2P1, ENSG00000253438, PVT1,
MIR1208, ENSG00000254275, TG, CCN4, ENSG00000289316, ENSG00000254313, KHDRBS3, ENSG00000274064, TRAPPC9, PTK2, DENND3-AS1, ZFP41, ENSG00000264668, RHPN1, RHPN1-AS1, ENSG00000254812, EXOSC4, AC109322.1, MIR6847, ENSG00000290230, LOC124902108, DMRT1, SMARCA2, RFX3, ENSG00000232104,
ENSG00000288963, AL137071.1, ENSG00000233367, DMAC1, PTPRD, MPDZ, AL162386.2, ENSG00000288556, ENSG00000289185, ENSG00000291185, TTC39B, AL450003.1, CNTLN, ADAMTSL1, PSMC3P1, SAXO1, RRAGA, MLLT3, ENSG00000277653, LINC01239, AL445623.1, LOC101929563, LOC105375992, IZUMO3, AL353811.1,
ENSG00000287551, KIF24, RN7SKP24, FANCG, HRCT1, ENSG00000291061, ENSG00000237557, AL591543.1, FAM240B, LOC347097, RNU6-820P, APBA1, ENSG00000289159, ENSG00000289163, ABHD17B, AL135924.2, LINC01504, GCNT1, PCA3, DNAJB5P1, PSAT1, RNU6-1035P, AL162726.1, AL353774.1, AL354897.1,
LOC124900285, AL772337.2, MIR4289, LINC03062, BX470209.1, SYK, ENSG00000289123, SPTLC1, MIR4670, LOC101928014, ENSG00000237679, TSTD2, CORO2A, COL15A1, ENSG00000270412, RNA5SP291, ENSG00000234323, RAD23B, AL358779.1, PTPN3, PALM2AKAP2, PALM2AKAP2-AS1, C9orf152, ENSG00000271631, SLC46A2,
RGS3, ENSG00000227482, TNFSF15, TNC, RN7SKP125, TLR4, ENSG00000285082, BRINP1, CDK5RAP2, TRAF1, DAB2IP, DENND1A, MIR181A2HG, GOLGA1, AL356309.2, LMX1B, LMX1B-DT, AL161908.2, ST6GALNAC6, SLC25A25, PTPA, AL161785.2, HMCN2, AIF1L, AL157938.4,
PRRT1B, RAPGEF1, AL445645.1, AK8, SPACA9, LINC02247, AL669970.2, PPP1R26-AS1, CR392000.2, SAPCD2, NRARP, ARSL, TBL1X, AC003666.1, ARHGAP6, ENSG00000289959, TRAPPC2, ACE2, NHS, CDKL5, BCLAF3, RPS6KA3, ENSG00000289084, ENSG00000232446, TAB3,
ENSG00000233928, AL591378.1, AL592164.1, ENSG00000289570, BCOR, RNU7-164P, RPL19P20, AC234772.2, CXXC1P1, OTUD5, ENSG00000288908, GRIPAP1, CLCN5, KDM5C, IQSEC2, SPIN2A, MTMR8, CYSLTR1, MIR361, DIAPH2-AS1, TNMD, BEX5, BEX1, MORF4L2, ENSG00000231154,
PWWP3B, TSC22D3, MID2, COL4A6, AMMECR1, GNG5B, LHFPL1, WDR44, IL13RA1, RPL32P35, AIFM1, AL139234.1, RTL8B, RTL8C, RTL8A, TMEM185A, KC877982.1, IKBKG, AL139287.1, ENSG00000283356, LOC124900452, ENSG00000270282, MIR6728, DFFA, SRM,
MFN2, AL096840.2, LINC02766, DHRS3, ENSG00000288927, AL359771.1, ENSG00000215720, FHAD1, FHAD1-AS1, SPEN, CLCNKB, KLHDC7A, TMCO4, SH2D5, AL663074.1, HP1BP3, USP48, PAFAH2, PDIK1L, WDTC1, ENSG00000224311, AHDC1, AL353622.2, SNORA44, FABP3,
CCDC28B, AL031602.2, MIR3605, KCNQ4, CCDC30, MOB3C, EPS15-AS1, RN7SL788P, ENSG00000288527, ENSG00000260971, PRKAA2, LEPR, LEPROT, SGIP1, WLS, AC105271.1, ERICH3, GIPC2, MCOLN3, DDAH1, LOC100421468, LOC100421465, KYAT3, RBMXL1, HFM1,
VAV3, SYPL2, PROK1, WDR77, ATP5PB, SLC16A1, CSDE1, SIKE1, PTGFRN, MIR942, TRIM45, ENSG00000228453, ENSG00000270719, AL359915.1, LINC01780, FMO5, SF3B4, OTUD7B, PLEKHO1, PIP5K1A, TDRKH, TDRKH-AS1, S100A10, ENSG00000288835, NES,
CD1D, ENSG00000227295, SDHC, ENSG00000228289, GPR161, VAMP4, ENSG00000227177, BRINP2, AL355482.1, RGL1, PLA2G4A, AL359081.1, MIR181B1, ENSG00000236035, SNRPE, AL606468.1, PROX1, PROX1-AS1, TGFB2, ENSG00000232480, BROX, AIDA, PARP1, CDC42BPA, WNT9A,
H2AC25, H2BC26, RNA5SP18, URB2, TAF5L, GALNT2, EXO1, DRC8, ENSG00000228685, ENSG00000289934, CAMK1D, RNU6ATAC39P, AL157392.4, FRMD4A, ITGA8, VIM, CACNB2, ARL5B, MALRD1-AS1, ARMC3, HSPA8P3, ABI1, AL359546.1, ITGB1, ENSG00000226808,
PCDH15, AC025038.1, LOC105378333, CTNNA3, STOX1, DDX50, KIFBP, PPP3CB, PPP3CB-AS1, ADK, DUSP13B, ENSG00000227271, ENSG00000233313, ZNF503, ZNF503-AS2, AC013286.1, KCNMA1-AS2, AC010163.2, ANKRD22, ACTA2-AS1, ACTA2, ENSG00000275693, LOC112268065, SLC25A28, ERLIN1,
ENSG00000228261, RNA5SP326, LINC02661, AL157786.1, CASP7, CACUL1, ENSG00000223455, AL731566.2, FAM53B, AL731577.2, RPS27P18, OR51P1P, ENSG00000221031, ENSG00000285498, SYT9-AS1, ENSG00000290809, TRIM66, RPL27A, LOC101928008, TEAD1, TEAD1-AS1, CALCB, ENSG00000253072, AC009869.1, PLEKHA7,
USH1C, LOC100131557, ENSG00000254594, LGR4, WT1, ENSG00000277119, QSER1, LINC02721, ENSG00000280321, ENSG00000254498, LARGE2, PHF21A, DGKZ, CELF1, CTNND1, MS4A2, TMEM109, TMEM109-DT, RNU6-933P, BSCL2, STX5, STX5-DT, TEX54, ENSG00000256280, AP006333.2,
LINC02723, BATF2, ENSG00000290061, SHANK2-AS1, EMSY-DT, INTS4, AP001978.1, PRCP, RPL9P22, TMEM135, LOC101929104, ENSG00000279248, HEPHL1, SESN3, GRIA4, CUL5, AP003307.1, ENSG00000255286, SIDT2, TAGLN, IFT46, ARCN1, CENATAC, ENSG00000255121, ARHGEF12,
UBASH3B, TMEM218, PKNOX2, PKNOX2-DT, LOC105369591, APLP2, ENSG00000279497, OPCML, IGSF9B, KDM5A, CCDC77, ENSG00000289832, ZNF384, ENSG00000289303, A2ML1, GABARAPL1, EMP1, EPS8, PIK3C2G, RNU1-146P, SOX5, RASSF8, RASSF8-AS1, CPNE8, ENSG00000257718,
HDAC7, DDX23, LMBR1L, AC025259.1, EIF4B, ENSG00000258086, AC079313.2, ENSG00000289854, TMT1B, ZC3H10, AC034102.7, CS, ENSG00000257303, SHMT2, AC137834.2, ARHGAP9, MARS1, TSPAN31, TBC1D30, RNA5SP362, ENSG00000251301, ENSG00000279530, AC011611.2, PTPRQ, ENSG00000258179,
SOCS2, SOCS2-AS1, FGD6, ARL1, GNPTAB, WASHC3, AC084364.3, ENSG00000289387, POLR3B, ABTB3, TRPV4, MIR4497, ANKRD13A, ENSG00000280426, ENSG00000257935, ENSG00000257683, AC125603.3, SPRING1, RNF34, KDM2B, ENSG00000286586, ENSG00000280138, ABCB9, MPHOSPH9, MTRFR,
AC026358.1, NCOR2, ENSG00000255595, FBRSL1, MPHOSPH8, IFT88, LOC105370103, ENSG00000230022, ENSG00000218198, ENSG00000275294, GSX1, ALOX5AP, SPART, ENSG00000228036, SLC25A15, MIR5006, ENSG00000139656, RN7SKP3, SUCLA2, NUDT15, FNDC3A, TRIM13, MIR3613, CNMD, AL354821.1,
DIAPH3, PCDH20, LINC00364, DACH1, DNAJC3, FARP1, MIR623, CLYBL, ASNSP3, IRS2, MCF2L, RNASE9, TOX4, RAB2B, TRAV17, TRAV41, ENSG00000211829, ENSG00000279656, NFATC4, LOC124900350, AP4S1, RNU6-541P, EAPP, DPRXP3, AL162464.1,
SEC23A, SEC23A-AS1, GLRX5P3, RPS29, RN7SL1, ENSG00000289531, TXNDC16, GPR137C, LINC02331, ENSG00000285774, ENSG00000259136, DHRS7, SIX1, DPF3, ALDH6A1, CIPC, ENSG00000259164, AC009396.1, DICER1, DICER1-AS1, LINC02291, MIR380, MIR323A, MIR329-1, MIR758,
MIR1197, LINC02323, TNFAIP2, ENSG00000259717, ENSG00000289917, VESTAR, ENSG00000258970, NOP10, NUTM1, OIP5-AS1, TTBK2, RPS3AP47, TMEM62, FGF7, AP4E1, ENSG00000273674, AC011912.1, RAB27A, PIGB, PIGBOS1, RFX7, ENSG00000259285, ALDH1A2, AC018904.2, AC009654.1,
ENSG00000259481, TLN2, MIR190A, RPS27L, APH1B, AC100830.2, HACD3, TIPIN, MAP2K1, CALML4, AC009269.5, RPL17P39, AC064799.2, SENP8, ISLR, SIN3A, UBE2Q2, TSPAN3, ENSG00000279235, ANPEP, ENSG00000272888, ENSG00000289200, ENSG00000258773, MIR1469, AC118658.1,
POLR3K, SNRNP25, AXIN1, AC009041.1, ENSG00000259910, NUBP2, SPSB3, TFAP4, AC018767.2, AC007014.1, AC003009.1, TMC5, AC130456.4, ENSG00000278912, CHP2, LINC01567, LCMT1, LCMT1-AS1, ZKSCAN2, ZKSCAN2-DT, SULT1A1, ZG16, ALDOA, AC093512.1, FBXL19,
FBXL19-AS1, MRPS21P8, ENSG00000279842, AC009166.3, CHD9, FTO, MIR3935, CCDC102A, KATNB1, CFAP20, ENSG00000260927, SETD6, ENSG00000289004, TRADD, ENSG00000289164, SLC7A6OS, PRMT7, CDH3, RNU6-758P, ENSG00000279129, ENSG00000280182, RN7SL134P, MBTPS1, ENSG00000260018, HSDL1,
DNAAF1, ENSG00000279907, ENSG00000260420, MIR5189, ENSG00000263312, AC087292.1, CXCL16, ENSG00000230201, LOC124903903, DLG4, DNAH2, ENSG00000275011, KRABD2, AC118755.1, HS3ST3A1, MYO15A, KCNJ12, LOC124900402, PYY2, UNC119, RNF135, THRA, DHX58, CAVIN1, AC100793.2,
RPL27, BRCA1, NBR1, ENSG00000267002, ENSG00000267340, LINC00910, ENSG00000288909, NMT1, DCAKD, HEXIM2, ENSG00000224505, ENSG00000263293, HOXB-AS4, AC005920.1, AC005920.3, RN7SKP14, LOC101927557, TRIM37, LOC124904039, TUBD1, RPS6KB1, ENSG00000267203, ACOX1, TEN1, TEN1-CDK3,
SRP68, SPHK1, ST6GALNAC1, AC111182.1, ENSG00000279339, RBFOX3, UTS2R, AC124283.3, AP001178.3, EMILIN2, ENSG00000289061, MYL12B, MYL12-AS1, AP001025.1, RNU6-831P, L3MBTL4, LRRC30, AP005899.2, AP001033.2, AP005120.1, LINC01255, AP001109.1, GREB1L, RBBP8-AS1, SLC35D4,
RIOK3, ENSG00000283084, LAMA3, AC018697.1, ENSG00000264345, PSMA8, RNF138, AC100781.1, LOC101927879, ZBTB7C, ENSG00000267591, ENSG00000267402, TCF4, LINC01416, AC009271.1, AC090236.2, ALPK2-AS1, CDH20, RNF152, AC064801.1, SERPINB7, ENSG00000289724, CDH7, AC005909.2, TMX3,
CCDC102B, LOC107985177, ZNF516, LOC124900408, MFSD12, AC005786.2, RAX2, ENSG00000289254, UBXN6, NRTN, HNRNPM, ENSG00000279827, ADAMTS10, ZNF121, ZNF562, PDE4A, RAB3D, TMEM205, ZNF709, ENSG00000269755, AC018761.3, ENSG00000266913, TECR, CYP4F22, ENSG00000269516,
ENSG00000064489, RFXANK, ENSG00000213999, BORCS8, GATAD2A, BNIP3P20, ZNF826P, ENSG00000268455, ENSG00000267245, AC016587.1, ZNF146, ZNF565, ZNF567, ENSG00000225975, ENSG00000267375, RINL, LTBP4, AC074212.1, TMEM160, CYTH2, LOC105372430, MAMSTR, HRC, KCNC3, ZNF816,
ZNF816-ZNF321P, ZNF415, PEG3, ZIM2, ZSCAN1, AC092159.3, AC019118.2, ENSG00000229550, ENSG00000230515, LOC101929510, LOC100130731, LOC100506405, AC012456.2, AC130710.1, TDRD15, NCOA1, RNA5SP88, DNAJC27, DNAJC27-AS1, MIR1301, DNMT3A, SPAST, LOC100271832, ENSG00000223951, LINC03063,
PIRAT1, RNU6-951P, THUMPD2, SLC8A1, ENSG00000288992, PPM1B, ENSG00000273106, ENSG00000285542, SRBD1, RPL36AP14, MSH2, ENSG00000225842, CHAC2, ENSG00000289627, PRORSD1P, ENSG00000285755, RN7SL632P, AC093159.1, AC092669.1, ENSG00000230525, AC010987.1, PNO1, DNAAF10, AAK1, PCBP1-AS1,
C2orf42, ENSG00000289615, MOB1A, DCTN1-AS1, HK2, HK2-DT, LINC02946, WASF1P1, LIMS1, DPP10, ENSG00000236255, BIN1, MAP3K2, MAP3K2-DT, IWS1, RNA5SP103, ENSG00000229131, AC092484.1, ENSG00000283228, ENSG00000226072, AC078883.2, PGAP1, RFTN2, AC004464.1, NDUFB3,
HYCC2, ALS2, CDK15, ENSG00000289026, ICA1L, NBEAL1, C2orf80, MAP2, UNC80, IGFBP2, SLC11A1, ZFAND2B, AC008281.1, CCDC195, PSMD1, HTR2B, ENSG00000251485, ENSG00000237126, ENSG00000222449, ILKAP, MTERF4, ENSG00000289253, TGM3, SLC4A11, AL109976.1,
AL354824.1, MIR6870, JAG1, BTBD3, KIZ, MCTS2, AL034550.1, DSN1, MANBAL, AL009050.1, WFDC2, PCIF1, AL031666.3, AL121888.2, AL137078.1, AL031674.1, ENSG00000287886, AC006076.1, DOK5, SYCP2, YTHDF1, C21orf91, KRTAP24-1, KRTAP19-1, ENSG00000228941,
ITSN1, CRYZL1, SETD4, ENSG00000230212, CLDN14, DSCR9, TFF1, ENSG00000289144, COL18A1, ENSG00000253481, MIR648, ENSG00000281548, TXNRD2, CCDC74BP1, SNAP29, PI4KA, LINC01637, AL022323.5, Z97353.2, PITPNB, TTC28-AS1, MIR3199-1, ENSG00000277460, MIR3199-2, RHBDD3,
EWSR1, ZMAT5, UQCR10, SFI1, RFPL2, MIR4764, LARGE1, AL031587.3, MAFF, PACSIN2, BX284656.1, BX284656.2, MIR3667, ARL8B, CRELD1, PRRT3, ATG7, VGLL4, MKRN2OS, CAPN7, COL6A4P1, MIR4270, COLQ, CMC1, TGFBR2,
RN7SL296P, APRG1, ENSG00000284669, ENSG00000227245, AC006058.3, ZNF35, PCBP4, WNT5A, SLMAP, CADPS, LINC00877, ENSG00000242828, GBE1, CGGBP1, LOC128031834, PLCXD2, PHLDB2, AC117509.1, C3orf52, IGSF11-AS1, ITGB5, DAGARR, TMCC1, ANAPC13, CEP63,
ENSG00000288700, SOX14, AC110716.1, RNF7, ENSG00000285558, PLS1, DIPK2A, RNF13, CLRN1, ENSG00000239265, MLF1, MLF1-DT, GOLIM4, TNIK, LOC102724479, ENSG00000289417, ENSG00000231310, BCL6, ENSG00000289331, ENSG00000290021, LOC102724877, ENSG00000225742, ENSG00000214145, ENSG00000237418, NOP14,
GRK4, LINC01396, RPL10AP7, ENSG00000248138, FAM184B, ENSG00000248238, RN7SL101P, RBM47-AS1, LOC124900185, ENSG00000250815, AC093725.2, LOC100131441, RUFY3, ADAMTS3, G3BP2, USO1, LOC339966, MIR575, PLAC8, HELQ, MRPS18C, KLHL8, HSD17B11, SNCA, MMRN1,
BMPR1B, SLC39A8, AC107071.1, ELOVL6, ENPEP, CAMK2D, UGT8, SLC7A11-AS1, RNF150, ZNF827, RPS3A, ENSG00000270681, RNU6-1196P, ETFDH, C4orf46, HMGB2, ENSG00000288728, ENSG00000177822, AC108142.1, IRF2-DT, ACSL1, MIR4455, SPICP4, PLEKHG4B, ENSG00000200243,
ENSG00000249206, RNU6-909P, PRLR, ENSG00000250629, ENSG00000249069, PLPP1, ANKRD55, LOC101928505, AC008852.1, ENSG00000229666, AC093523.1, ZNF366, ARHGEF28, SNORA47, ZBED3-AS1, CMYA5, CETN3, CETN3-AS1, ARB2A, ARB2A-DT, CHD1, LOC100289230, PDZPH1P, LOC105379130, LOC107986448,
RNU7-53P, HINT1, LINC02863, IL4, ENSG00000279469, ENSG00000250564, ENSG00000228737, DELE1, ENSG00000285605, ABLIM3, CSNK1A1, AC008641.1, LINC01470, ADRA1B, ENSG00000247699, SLU7, PANK3, SPDL1, ERGIC1, ENSG00000253428, KIAA1191, CBY3, CANX, LINC01622, ENSG00000280423,
ENSG00000232999, SERPINB6, AL357052.1, E2F3-IT1, AL512380.1, GPLD1, KIAA0319, LINC02980, ENSG00000224447, BTN2A1, ENSG00000237154, AL031118.1, FKBP5, CPNE5, XPO5, POLH, CRISP2, RNU1-136P, GCLC, SCAT8, AL606923.2, ENSG00000279289, CGAS, CD109, CD109-AS1,
FILIP1, ENSG00000228506, CD24, SOBP, CD164, AL359711.2, MARCKS, TSPYL1, RNU2-8P, ECHDC1, LINC00326, TCF21, TARID, LINC01010, ENSG00000277973, ENSG00000287820, AIG1, ENSG00000229017, SHPRH, AL138916.1, STXBP5-AS1, AL445123.2, TAB2-AS1, ENSG00000219298, ENSG00000231120,
ULBP3, AL590867.1, MIR4466, UNCX, TMEM184A, LINC02983, NXPH1, ENSG00000286507, HOXA1, HOTAIRM1, ENSG00000276528, HOXA7, HOXA10-HOXA9, ENSG00000283618, AVL9, LSM5, BMPER, LOC105375233, AC007327.2, STK17A, YKT6, CCM2, ENSG00000224547, AC006478.1, RNF138P2,
BNIP3P44, ZNF273, CT66, STX1A, MAGI2, MAGI2-AS3, GNG11, AC005096.1, SLC26A5, PUS7, MIR3666, CPED1, IMP3P2, SMO, LOC105375501, ENSG00000290319, LINC03008, TMEM209, SSMEM1, AC009365.4, CREB3L2-AS1, ZYX, MIR6892, ENSG00000240621, TPK1,
AC073314.1, GIMAP5, ENSG00000288580, AC018398.1, DLC1, FGF20, GFRA2, ADAM7-AS2, EBF2, SCARA5, GSR, AP006545.3, STAR, BAG4, LSM1, AC087623.1, SLC20A2, SPIDR, RB1CC1, ENSG00000253114, BPNT2, ENSG00000253821, CHD7, AC090577.1, ADHFE1,
ENSG00000285791, AC009879.4, ENSG00000253173, JPH1, GDAP1, HEY1, WWP1-AS1, CFAP418-AS1, LOC124901990, KLF10, AC027031.1, ANGPT1, MAL2, ENPP2, HAS2-AS1, AC037486.1, TBC1D31, AC090198.1, MTSS1, PCAT2, POU5F1B, DPPA3P7, SLC45A4, ZNF517, ENSG00000291284,
NFIB, RNU6-319P, PSIP1, MIR3152, ELAVL2, AL161628.1, MOB3B, ENSG00000285103, RIGI, MYORG, NPR2, CLTA, TJP2, GDA, LOC101927234, VPS13A, VPS13A-AS1, GNA14-AS1, GNAQ, TLE4, ENSG00000267559, ENSG00000290551, DAPK1, PTCSC2, ENSG00000277465,
PGAP4, OR13C1P, ENSG00000201583, MIR8081, TMEM245, MIR7702, HSDL2, PAPPA, LOC101928797, OR1N2, RC3H2, MIR181B2, ANGPTL2, ST6GALNAC4, NAIF1, UBE2V1P4, TSC1, GFI1B, MIR548AW, COL5A1, TMEM141, ENSG00000272896, CIMIP2A, MT-ND3, MT-ND4,
MT-CO3, MT-TG, MT-TR, MT-ND4L, MID1, RNU5F-7P, ENSG00000226536, ADGRG2, SH3KBP1, SMPX, CXorf58, APOO, PDK3, SYTL5, USP9X, NYX, TIMP1, PRICKLE3, SMC1A, RIBC1, PHF8, VCF2, FAAH2, LINC01278, PHKA1,
RNU6-867P, MAGT1, SH3BGRL, HMGN5, KLHL4, TMSB15B, ENSG00000231728, ENSG00000288597, ZCCHC18, GUCY2F, LOC107985651, PLS3-AS1, RNF113A, NDUFA1, XPNPEP2, GPC3-AS1, LINC00629, ZNF449, INTS6L, INTS6L-AS1, HTATSF1, LOC100533669, MAMLD1, GAB3, ENSG00000114374,
ENSG00000286009
